KLC2 (Homo sapiens): relations recorded in curated interaction databases

KLC2 interacts with AATK (IntAct/BioGRID) [PMID 35384245]; ABI2 (BioGRID) [PMID 33961781]; ACOT13 (BioGRID) [PMID 22939629]; ACTG1 (BioGRID) [PMID 35831314]; ACTR2 (BioGRID) [PMID 35271311]; AIMP2 (IntAct/BioGRID) [PMID 21900206]; ANAPC2 (BioGRID) [PMID 34079125]; AP3D1 (IntAct/BioGRID) [PMID 26496610]; APEX1 (BioGRID) [PMID 28986522]; APP (BioGRID) [PMID 21244100, 21832049]; ARHGEF1 (BioGRID) [PMID 35831314]; ARHGEF2 (BioGRID) [PMID 26344197]; ARL6IP6 (BioGRID) [PMID 35271311]; ARL8B (BioGRID) [PMID 35271311]; ARMC5 (BioGRID) [PMID 35687106]; ARX (IntAct/BioGRID) [PMID 26496610]; AZIN1 (IntAct/BioGRID) [PMID 26186194, 28514442, 33961781]; BAG2 (BioGRID) [PMID 33961781]; BFSP1 (BioGRID) [PMID 33961781]; BMI1 (IntAct) [PMID 34316702]; BRK1 (BioGRID) [PMID 33961781]; CCNF (BioGRID) [PMID 36114006]; CDH1 (BioGRID) [PMID 25468996]; CEBPB (BioGRID) [PMID 35831314]; CEBPG (BioGRID) [PMID 35831314].
KLC2 interacts with CENATAC (IntAct/BioGRID) [PMID 26496610]; CENPJ (IntAct/BioGRID) [PMID 26496610]; CEP43 (IntAct/BioGRID) [PMID 26638075]; CFTR (IntAct) [PMID 36012204]; CHRNA9 (IntAct/BioGRID) [PMID 26186194, 28514442, 33961781]; CLSTN1 (BioGRID/HPRD) [PMID 17332754, 33961781]; CLTC (BioGRID) [PMID 35831314]; COG6 (IntAct/BioGRID) [PMID 28514442, 33961781]; COIL (IntAct/BioGRID/HPRD) [PMID 16713569]; CTNNB1 (BioGRID) [PMID 27684187]; CXCR2 (IntAct) [PMID 21876773]; DDX41 (BioGRID) [PMID 30217970]; DMAP1 (BioGRID) [PMID 33961781]; DTNBP1 (IntAct/BioGRID) [PMID 26186194, 28514442, 33961781]; EID1 (IntAct/BioGRID) [PMID 28514442]; ENTR1 (BioGRID) [PMID 29395067]; EP300 (BioGRID) [PMID 33742100]; EPB41L5 (BioGRID) [PMID 33961781]; EXOC3 (IntAct/BioGRID) [PMID 28514442, 33961781]; EZH2 (BioGRID) [PMID 24457600]; FHIP1A (IntAct/BioGRID) [PMID 34882091]; FHIP2A (IntAct/BioGRID) [PMID 34882091]; FHIP2B (IntAct/BioGRID) [PMID 34882091]; FYCO1 (IntAct/DIP) [PMID 25855459]; GBF1 (BioGRID) [PMID 31519766].
KLC2 interacts with GEMIN7 (IntAct/BioGRID) [PMID 26496610]; GLMN (BioGRID) [PMID 35831314]; GPKOW (IntAct/BioGRID) [PMID 26496610]; HDAC2 (BioGRID) [PMID 30737378]; HOOK1 (BioGRID) [PMID 28718761]; HOOK2 (IntAct) [PMID 34882091]; HOOK3 (BioGRID) [PMID 28718761]; HSPA2 (BioGRID) [PMID 33961781]; HSPA4 (BioGRID) [PMID 35831314]; HSPA4L (BioGRID) [PMID 35831314]; HSPA8 (IntAct/BioGRID) [PMID 29568061, 33961781]; INSYN1 (BioGRID) [PMID 33961781]; IPO9 (BioGRID) [PMID 35831314]; JUP (BioGRID) [PMID 35831314]; KBTBD4 (BioGRID) [PMID 33417871]; KIF1B (BioGRID) [PMID 35831314]; KIF2A (BioGRID/HPRD) [PMID 17332754, 35831314]; KIF5A (BioGRID/HPRD) [PMID 9624122, 10491391, 22939629, 35271311]; KIF5B (IntAct/BioGRID/HPRD) [PMID 9624122, 10491391, 22863883, 22939629, 26344197, 26496610 and 1 more]; KIF5C (BioGRID) [PMID 9624122, 26344197, 35271311]; KLC1 (IntAct/BioGRID/HPRD) [PMID 17332754, 22863883, 22939629, 26496610, 28514442, 33961781 and 1 more]; KLC3 (IntAct/BioGRID) [PMID 26496610, 33961781, 35271311]; KLC4 (IntAct/BioGRID) [PMID 22863883, 26496610, 30217970, 35271311]; KPTN (IntAct/BioGRID) [PMID 26186194, 28514442, 33961781]; LAMTOR1 (BioGRID) [PMID 34079125].
KLC2 interacts with LARP1 (BioGRID) [PMID 35831314]; LMNB1 (BioGRID) [PMID 35831314]; LMNB2 (BioGRID) [PMID 35831314]; LMTK2 (IntAct/BioGRID) [PMID 35384245]; LRRK2 (IntAct/BioGRID) [PMID 29513927]; LSM3 (BioGRID) [PMID 26344197]; LSM4 (BioGRID) [PMID 26344197]; LSM7 (BioGRID) [PMID 26344197]; LYN (IntAct/BioGRID) [PMID 26496610]; MAB21L2 (BioGRID) [PMID 33961781]; MAPK8IP3 (BioGRID/HPRD) [PMID 11106729]; MAPT (IntAct) [PMID 35063084]; MIS12 (IntAct/BioGRID) [PMID 26496610, 35271311]; MOB1B (BioGRID) [PMID 33961781]; MOCS3 (IntAct/BioGRID) [PMID 28514442, 33961781]; MRPL42 (BioGRID) [PMID 33961781]; MRPS2 (IntAct/BioGRID) [PMID 26496610]; MTOR (BioGRID) [PMID 35271311]; MYCL (IntAct/BioGRID) [PMID 28514442, 33961781]; NAA38 (BioGRID) [PMID 26344197]; NAA40 (BioGRID) [PMID 35271311]; NAALADL2 (IntAct/BioGRID) [PMID 26186194, 28514442, 33961781]; NCAPH (IntAct/BioGRID) [PMID 26496610]; NCK2 (BioGRID) [PMID 33961781]; NDUFAF5 (BioGRID) [PMID 35831314].
KLC2 interacts with NTNG1 (BioGRID) [PMID 33961781]; NTRK1 (BioGRID) [PMID 25921289]; NUDT21 (BioGRID) [PMID 35831314]; NUP43 (IntAct/BioGRID) [PMID 26186194, 28514442, 33961781]; NUP62 (BioGRID) [PMID 33961781]; OFD1 (IntAct/BioGRID) [PMID 26638075]; OSBP (BioGRID) [PMID 35831314]; PATL1 (BioGRID) [PMID 22939629]; PIK3R3 (IntAct/BioGRID) [PMID 21900206]; PLEKHA4 (BioGRID) [PMID 31091453]; PPIL2 (IntAct/BioGRID) [PMID 26496610]; PPP4C (IntAct/BioGRID) [PMID 26496610]; PPP4R3B (BioGRID) [PMID 22863883]; PPT1 (BioGRID) [PMID 26217791]; PRC1 (BioGRID) [PMID 30217970]; PRKCA (BioGRID) [PMID 35831314]; PRKN (BioGRID) [PMID 35509820]; PRPS2 (BioGRID) [PMID 33961781]; PSMD1 (BioGRID) [PMID 35831314]; PTPN23 (BioGRID) [PMID 22863883]; PYGO2 (BioGRID) [PMID 22939629]; RABEP2 (BioGRID) [PMID 33961781]; RABGAP1 (BioGRID) [PMID 35831314]; RBBP5 (BioGRID) [PMID 22939629]; RBMX (BioGRID) [PMID 35831314].
KLC2 interacts with RUSC2 (BioGRID) [PMID 34432492]; S100A2 (BioGRID) [PMID 33961781]; S100A6 (BioGRID) [PMID 33961781]; S100A8 (IntAct/HPRD) [PMID 16169070]; S100P (BioGRID) [PMID 33961781]; SEH1L (BioGRID) [PMID 35831314]; SEPTIN2 (BioGRID) [PMID 22939629]; SERPINB2 (IntAct/BioGRID) [PMID 28514442, 33961781]; SFN (IntAct/BioGRID) [PMID 15778465, 35831314, 36931259]; SH3KBP1 (IntAct/BioGRID) [PMID 28514442, 33961781]; SLAIN2 (BioGRID) [PMID 22939629]; SMC6 (IntAct/BioGRID) [PMID 26496610]; SNCA (BioGRID) [PMID 36634849]; SOD1 (IntAct/BioGRID) [PMID 26496610]; SPART (IntAct/BioGRID) [PMID 19765186]; SPSB4 (BioGRID) [PMID 33961781]; SPTAN1 (BioGRID) [PMID 35831314]; SRP14 (IntAct/BioGRID) [PMID 26496610]; ST13 (BioGRID) [PMID 35831314]; SYNE4 (IntAct/BioGRID) [PMID 26186194, 28514442, 33961781]; TBCD (BioGRID) [PMID 35831314]; THEM4 (IntAct/BioGRID) [PMID 28514442]; TIMM8B (IntAct/BioGRID) [PMID 26496610]; TRAK1 (BioGRID) [PMID 33961781]; TRAK2 (IntAct/BioGRID) [PMID 26186194, 28514442, 33961781].
KLC2 interacts with TRAPPC11 (BioGRID) [PMID 35271311]; TRAPPC2 (BioGRID) [PMID 35271311]; TRAPPC2B (BioGRID) [PMID 35271311]; TRIB1 (BioGRID) [PMID 34432492]; TRIM14 (BioGRID) [PMID 29053956]; TRIM33 (BioGRID) [PMID 35831314]; TRIM52 (BioGRID) [PMID 33961781]; TRIM67 (BioGRID) [PMID 36215168]; TUBGCP3 (BioGRID) [PMID 23443559]; UCHL5 (BioGRID) [PMID 35831314]; USP7 (BioGRID) [PMID 35831314]; YWHAB (IntAct/BioGRID) [PMID 24255178, 28514442, 33961781, 35271311, 36931259]; YWHAE (IntAct/BioGRID) [PMID 17979178, 35271311, 36931259]; YWHAG (IntAct/BioGRID/HPRD) [PMID 15324660, 17353931, 28514442, 33961781, 35271311, 36931259]; YWHAH (IntAct/BioGRID) [PMID 17979178, 28514442, 33961781, 35271311, 36931259]; YWHAQ (IntAct/BioGRID/HPRD) [PMID 15324660, 17353931, 28514442, 33961781, 35271311, 36931259]; YWHAZ (IntAct/BioGRID/HPRD) [PMID 15161933, 15324660, 28514442, 33961781, 35271311, 36931259]; ZPR1 (BioGRID) [PMID 22939629]; ZRANB1 (BioGRID) [PMID 35944360].